# Teebi hypertelorism syndrome 2

Organism: Homo sapiens
Source: GenCC gene-disease validity submissions

Genes (1):
- CDH11 (cadherin 11): moderate (autosomal dominant, Ambry Genetics); moderate (autosomal dominant, ClinGen) PMID:24741067 PMID:26188246; strong (autosomal dominant, Labcorp Genetics (formerly Invitae)) PMID:33811546; moderate (autosomal dominant, G2P) PMID:33811546 PMID:37646430

Identifier: MONDO:0030674
